Organism: Homo sapiens
Source: Rat Genome Database disease ontology annotations
Evidence codes: IAGP association of genotype and phenotype

Genes annotated directly (1):
- KCNA1 (potassium voltage-gated channel subfamily A member 1): IAGP from ClinVar

Disease: Myokymia 1
Identifier: DOID:9001302
Parent terms: is a Ataxia
